# calcium channel regulator activity

Organism: Drosophila melanogaster
Source: Gene Ontology annotations
Aspect: molecular function
Evidence codes: IBA biological aspect of ancestor; IDA direct assay; IEA electronic annotation; IMP mutant phenotype; ISS sequence or structural similarity; TAS traceable author statement

Modulates the activity of a calcium channel.

Genes annotated directly (11):
- inaF-C (inaF-C): enables, IMP (has input trp) PMID:32434796
- MICU1 (Mitochondrial calcium uptake 1): enables, TAS PMID:31042479
- Rgk1 (Rad, Gem/Kir family member 1): enables, IDA PMID:24992013; IBA
- Rgk3 (Rad, Gem/Kir family member 3): enables, IDA PMID:24992013; IBA
- Orai (orai): enables, ISS PMID:31009446
- Rgk2 (Rad, Gem/Kir family member 2): enables, IDA PMID:24992013; IBA
- inaF-B (inaF-B): enables, IMP PMID:17968007; IMP (has input trp) PMID:32434796
- Stacl (Stac-like): enables, IMP PMID:33168737; IBA
- CG42541 (uncharacterized protein): enables, IBA
- Stim (Stromal interaction molecule): enables, IEA; IBA
- MICU3 (Mitochondrial calcium uptake 3): enables, TAS PMID:31042479

Further genes annotated to more specific terms (1):
THADA

Identifier: GO:0005246
Parent terms: is a ion channel regulator activity
Child terms with annotated genes: calcium channel inhibitor activity (1)
